# ZNF57 (zinc finger protein 57)

Organism: Homo sapiens
Source: ChEA3 tissue library, retina
Content: genes co-expressed with the factor in samples of this tissue

Co-expressed genes (300):
ZNF18 DERL2 KRT10-AS1 XBP1 DESI2 FBXO7 PHKA1 PEX12 RAB27A IMPACT SPG21 TRAPPC2B RP11-468E2.1 STK24 SNX11 SMG8 ZNF222 RNF139 TVP23C-CDRT4 LPCAT3 PPP2R5A NCOA4 LINC03040 HPS3 EIF3D
ALDH9A1 MTCP1 IL13RA2 SDCBP SDC2 NOAZFP METTL23 HADHA SLC3A2 TLCD3A COQ9 ABCB7 NSFL1C GMPR2 TGDS NUDT7 TMEM147 RP11-326A19.5 RPL41 STT3B RAB38 CNIH1 TRAPPC3 CTNNAL1 MOCS1
CERS2 TM9SF2 ADTRP APP ADSS1 ZNRF3 MED31 TRAPPC2L SRPRA MRPS6 SAP30BP STYXL1 TTLL4 YBEY AAR2 RETSAT APH1A KATNA1 CSTB DAD1 SMIM30 ZNF416 ZCCHC3 EPB41L4B TEX2
BTN2A2 HSD17B4 ALG2 SIAH2 MRPL45 PIGN EPHX3 ATP6V0E1 METTL9 ATRAID DHRS3 RP4-539M6.19 CTC-435M10.3 RTCB FAM13A RPL26 ST3GAL4 IDH1 NEDD4L RP11-134F2.8 ZNF317 BEST1 COPZ1 CTBS SURF1
SSR2 UAP1L1 TPT1 NEU1 OSTC WDSUB1 TMED10 DHX32 TNFRSF14 PRMT6 TMEM135 DAZAP2 GGA2 PLD5 C14orf119 SERTAD3 SUCLG1 YIPF1 ASB12 NKPD1 CRYL1 B3GNT2 ZFAND5 DDX28 ACADVL
APLN DHRSX ATMIN COPB1 P4HA1 C8orf88 MAD2L1BP BFAR CMPK1 SLC19A1 TTC23 TATDN2 DENND1C SEC24C ARMCX6 UXT LMBRD1 CAPN3 GALNT1 SNAP23 SRPRB CDK18 XXBAC-B444P24.10 KYAT3 ABHD4
PLPBP CHPT1 SYTL3 TXNDC11 PIP4P2 CD63 SEC11A DNAJC1 GSPT2 PI4K2A SMYD5 ERGIC3 COX7A2L FTH1P7 ANAPC13 GRAMD2B GTF2F2 MAN2A1 UMAD1 TSPAN6 MED11 VTI1B KCNQ4 DUSP4 UBE2G1
SERPINF1 RP11-10G12.1 CIAO2A TMT1B BDH2 PRKCD RP11-111K18.1 SDF2 RAB11FIP1 TMEM164 NANOS1 CILP2 RMDN3 UQCRFS1 HADHB SLC45A2 CTDSPL LRRC20 FAM86B2 TMEM125 RBBP8 GCLC CD164 RP11-298I3.5 SPCS2P4
CCDC159 SLC39A6 RCCD1 AXIN2 PSEN1 TYRP1 RAB1A PIGU LAPTM4A RPN1 ZXDB DRAM2 OR7E29P HIBADH CD79A ZNF511-PRAP1 SLC13A3 BACE2 ARAF ACAA2 MMADHC TMEM35B TOM1L1 SMIM19 PRR5
RPL27 ATP5MC3 RPL9P8 NMRK2 HSDL2 FUCA2 VGLL4 GCA RBM46 ATP5PBP5 ZDHHC9 DERL1 ST13 LAMP2 STIM1 PLAAT3 ARL1 TMEM109 DAAM2 GYS1 GULP1 CTSL SLC39A7 BTC RNF114
AKIRIN1 AC084219.2 TMCO1 RPL39 REEP5 EOLA1 PRELID1P1 RPL23AP49 GNPDA1 ERMN MRPS18A TMEM139 RTKN SULT1A2 CCNP TMEM268 HACL1 GPS2P1 AP1S2 PSKH1 GPR143 ERP44 ANG ARMCX5 CENPBD1P
TM2D2 EIF2A TIGD7 PPIB PRKCQ GSTA1 MIA2 PEX5 RNFT1 RBBP9 RWDD2A PNPLA3 ZSCAN32 NPC2 CD276 TRPC4AP TAB2 SERPINF2 ABHD14B ZNF468 MPDU1 NDUFA1 HSD17B12 SND1 FAM110C
